Regulation of Chemokine (C-X-C Motif) Ligand 2 Production (GO:2000341)
Homo sapiens, Enrichr library GO Biological Process 2026

Set type: genes annotated to a Gene Ontology biological process
Resource: http://www.geneontology.org/

Genes (14):
- CD74 (CD74 molecule)
- TGFB1 (transforming growth factor beta 1)
- FOXP1 (forkhead box P1)
- F2RL1 (F2R like trypsin receptor 1)
- LPL (lipoprotein lipase)
- MAP2K5 (mitogen-activated protein kinase kinase 5)
- HMGB1 (high mobility group box 1)
- DEFB124 (defensin beta 124)
- OAS3 (2'-5'-oligoadenylate synthetase 3)
- TIRAP (TIR domain containing adaptor protein)
- TLR4 (toll like receptor 4)
- TNF (tumor necrosis factor)
- OAS1 (2'-5'-oligoadenylate synthetase 1)
- KLF4 (KLF transcription factor 4)
